Polyketide synthase complex
Homo sapiens, Enrichr library Jensen COMPARTMENTS

Set type: proteins located in a subcellular compartment
Resource: http://compartments.jensenlab.org/

Genes (273):
18S, AASDHPPT, ABCB1, ABCC2, ABCG2, ABCG4, ACADM, ACE, ACP1, ACP2, ACP3, ACP4, ACP5, ACP6, ACP7, ACSL5, ACSL6, ACSM3, ACTG2, ADARB1, ADCY10, AFM, AGTR2, AK1, AKNA,
ALB, ALK, ANKRD42, ANKRD46, APEH, ARAF, ARMC1, ARSD, ASCC3, ASZ1, ATP12A, ATP4A, ATP5PF, AZIN1, AZIN2, BLM, BLTP1, BLVRA, BLVRB, C8A, CA14, CALM1, CALM2, CALM3, CAVIN2,
CC2D2A, CCL27, CD151, CD1C, CDK11A, CDK18, CFC1, CHKA, CHP1, CILK1, COASY, COMMD3, CPS1, CSNK2A1, CTRC, CTSC, CTTNBP2, CYCS, CYP19A1, CYP2A13, CYP2A7, CYP2B6, CYP2C19, CYP2D6, CYP2J2,
CYP3A4, CYP3A5, DBI, DECR1, DMXL1, DNAH12, DPEP1, DRD3, DSG1, EGFLAM, EGFR, ELF3, ELOVL6, EPHA2, EPHA7, EPHB2, F5H8K0, FA2H, FAM3B, FAU, FBXO38, FBXO7, FDPS, FDXR, FGF4,
FKBP1A, FKBP1C, FSCB, FSTL1, FXYD1, GALE, GAPDH, GAPDHS, GLYATL1, GPT, H19, HCCS, HELB, HEXA, HGD, HK1, HMGA1, HMGCS1, HOXA1, HSA-MIR-20A-5P, HSD17B4, HSP90AA1, HYLS1, IARS2, IL17C,
IL18RAP, IL31RA, KARS1, KAT2A, KAT2B, KCNH2, KLHL25, KRAS, KRTAP1-1, LAP3, LCN1, LIN9, LIX1, LLPH, LRPAP1, LSR, MAD2L2, MAGED2, MAP3K13, MBP, MCAT, MED12, MED25, MET, MGAM,
MLNR, MLST8, MPC1, MRS2, MTFMT, MTM1, MTRR, MYL12A, MYL12B, NAA80, NACA2, NANS, NCS1, NLN, NUTF2, ORM1, OXCT1, OXR1, OXSM, OXSR1, PAGE5, PANX3, PBK, PCAT2, PCCB,
PCDHGB7, PCYT1A, PDE12, PELI1, PGD, PGLS, PHF20, PHKA2, PIK3C2A, PIM3, PKDCC, PKLR, PKM, PKN2, PLD5, PLOD2, PLP1, POLD1, POLD2, POU3F2, POU3F3, PPAN, PPIG, PPM1A, PPP3R2,
PPT1, PRB1, PRKG1, PRLH, PROK1, PROK2, PROKR1, PRSS21, PSD, PSG3, PSORS1C2, PTGDR2, PTPA, QPCT, RAP2A, RASSF5, RDH11, REM1, RFK, RNF34, RPGR, RSL1D1, RTCA, RTCB, RTN4R,
SARS1, SCD, SCGB1D4, SCOC, SDF2, SDHD, SENP1, SHC2, SKIL, SLC25A6, SLC26A3, SLC29A3, SLCO1B3, SLCO2B1, SLITRK1, SLK, SLURP1, SMPX, SMS, SORD, SPATA6, SPICE1, ST8SIA2, STK16, STK25,
STK32C, STS, SUGCT, SULT1E1, TAAR1, TEF, TEX2, TGDS, THRB, TMC6, TOX, TRIM33, TTN, TXK, UBE4A, UBE4B, UGT1A8, UGT1A9, UGT2B7, UPRT, USP5, ZEB2, ZNF79
